Gene set: Hip Fractures
Species: Homo sapiens
Database: Harmonizome dataset HuGE Navigator Gene-Phenotype Associations
Description: Fractures of the FEMUR HEAD; the FEMUR NECK; (FEMORAL NECK FRACTURES); the trochanters; or the inter- or subtrochanteric region. Excludes fractures of the acetabulum and fractures of the femoral shaft below the subtrochanteric region (FEMORAL FRACTURES). (Experimental Factor Ontology, EFO_0003964)
Set type: phenotype
Association: gene-phenotype associations by automated GWAS curation
Measurement: genetic association by text-mining

Genes (52):
CYP19A1, LRP4, AR, LRP6, MTHFR, RTP3, FRZB, ADAMTS18, APOE, ESR2, TGFBR3, ESR1, LRP5, GC, PTH, FADS2, ZBTB40, SOST, WNT4, IL6, SPTBN1, COMT, CNR2, SLC6A4, SFRP1,
IGF1, KL, SEM1, IL1A, TNFRSF11B, VDR, CUBN, PPARG, HTR1A, DCHS2, LCT, COL1A1, LRP2, TNFSF11, WNT16, HTR2A, ITGB3, WNT10A, WNT10B, TNFRSF11A, P2RX7, FADS1, UGT2B17, CYP24A1, NOS3,
DKK1, CYP27B1
